Organism: Homo sapiens
Source: MSigDB 2026.2.Hs, GO cellular component

Members (12):
- PRKN (parkin RBR E3 ubiquitin protein ligase)
- EPS15 (epidermal growth factor receptor pathway substrate 15)
- HDAC6 (histone deacetylase 6)
- PSEN1 (presenilin 1)
- SQSTM1 (sequestosome 1)
- UBD (ubiquitin like modifier D)
- BAG3 (BAG cochaperone 3)
- UBQLN1 (ubiquilin 1)
- RNF32 (ring finger protein 32)
- TRIM37 (tripartite motif containing 37)
- HSPA1A (heat shock protein family A (Hsp70) member 1A)
- HSPA1B (heat shock protein family A (Hsp70) member 1B)

Set: GOCC_AGGRESOME
aggresome
Exact source: GO:0016235
